SNARE complex assembly
Canis lupus familiaris, Gene Ontology annotations

The aggregation, arrangement and bonding together of a set of components to form a SNARE complex, a protein complex involved in membrane fusion; a stable ternary complex consisting of a four-helix bundle, usually formed from one R-SNARE and three Q-SNAREs with an ionic layer sandwiched between hydrophobic layers.

Identifier: GO:0035493
Parent terms: is a protein-containing complex assembly; part of vesicle fusion
Aspect: biological process
Evidence codes: IBA biological aspect of ancestor; IEA electronic annotation; ISS sequence or structural similarity

Genes annotated directly (3):
- A0A8I3S4Q3: involved in, IBA
- STXBP2 (syntaxin binding protein 2): involved in, IEA; ISS (part of cytotoxic T cell degranulation)
- VAMP8 (vesicle associated membrane protein 8): involved in, IBA

Genes annotated directly: involved in, IEA (4):
VAMP4, STX4, UVRAG, SNCA
